Phenotype: abnormal mitotic sister chromatid segregation
Species: Schizosaccharomyces pombe
Database: PomBase single-locus phenotype annotations
Description: A cellular process phenotype in which mitotic sister chromatid segregation is abnormal. Mitotic sister chromatid segregation is the entire process in which replicated homologous chromosomes are organized and then physically separated and apportioned to two sets during the mitotic cell cycle.
Identifier: FYPO:0000141
Synonyms: abnormal chromosome segregation during vegetative growth; abnormal mitotic chromosome segregation; abnormal mitotic sister chromatid segregation during vegetative growth; chromosome segregation defects during vegetative growth; chromosome segregation defects, mitotic
Parent terms: is a abnormal chromosome segregation; is a abnormal cellular component organization during vegetative growth; is a abnormal mitotic cell cycle process; part of abnormal mitosis
Child terms with annotated genes: abnormal mitotic chromosome congression (9); abnormal mitotic chromosome condensation (22); chromosome loss during mitotic chromosome segregation (14); lagging mitotic chromosomes (84); cut (154); mitotic chromosome fragmentation upon segregation (6); decreased mitotic sister chromatid segregation (1); abnormal mitotic centromeric sister chromatid cohesion (15); abnormal mitotic sister chromatid separation (54); unequal mitotic sister chromatid segregation (85); incomplete mitotic sister chromatid segregation (29); inviable after spore germination, single or double cell division, arrest with cut (4); inviable following spore germination, single cell division, unequal chromosome segregation (1); meroterically attached lagging mitotic chromosomes (7); abnormal mitotic sister chromatid segregation with lagging chromosomes and decreased rate of mitotic spindle elongation (1); premature sister kinetochore separation during mitotic G2 phase (1)

Genes whose perturbation gives this phenotype (103):
- ace2 (DNA-binding transcription factor Ace2): ace2delta (deletion, microscopy) PMID:27548313
- alp1 (tubulin-specific chaperone cofactor D Alp1): alp1-1315 (unknown, Not assayed or wild type, microscopy) PMID:19330768
- alp14 (microtubule polymerase alp14): alp14-1270 (unknown, Not assayed or wild type, microscopy) PMID:11432827
- alp16 (gamma tubulin complex GCP6 subunit Alp16): alp16delta (deletion, microscopy) PMID:27053664
- alp4 (gamma tubulin complex GCP2 subunit Alp4): alp4-1891 (unknown, Not assayed or wild type, microscopy) PMID:16611237; alp4+ (wild_type, Overexpression, microscopy) PMID:16611237; alp4-C(566-784) (partial_amino_acid_deletion, Overexpression, microscopy) PMID:16611237; 1 more
- alp5 (chromatin-remodeling complex subunit Arp4): alp5-1134 (amino_acid_mutation, Not assayed or wild type, microscopy) PMID:15483052
- alp6 (gamma tubulin complex GCP3 subunit Alp6): alp6-N(1-581) (partial_amino_acid_deletion, Overexpression, microscopy) PMID:16611237; alp6+ (wild_type, Overexpression, microscopy) PMID:16611237
- alp7 (kinetochore-associated protein Alp7): alp7-738 (unknown, Not assayed or wild type, microscopy) PMID:14742702
- apc13 (anaphase-promoting complex TPR lobe accessory factor Apc13): apc13+ (wild_type, Knockdown, microscopy) PMID:12477395
- ase1 (antiparallel microtubule cross-linking factor Ase1): ase1delta (deletion, microscopy) PMID:32723864
- ask1 (DASH complex subunit Ask1): ask1delta (deletion, microscopy) PMID:16079914
- bub1 (protein kinase Bub1): bub1delta (deletion, microscopy) PMID:22660415
- bub3 (mitotic spindle checkpoint WD repeat protein Bub3): bub3delta (deletion, microscopy) PMID:22660415
- cay1 (cactin): cay1delta (deletion, microscopy) PMID:25398909
- cbp1 (ARS-binding protein Cbp1): cbp1::ura4 (disruption, Not assayed or wild type, cell growth assay) PMID:10733588
- cdc25 (protein tyrosine phosphatase Cdc25): cdc25-22 (amino_acid_mutation, Knockdown, microscopy) PMID:26869222
- cdc5 (splicing factor Cdc5): cdc5delta (deletion, microscopy) PMID:8313892
- cds1 (replication checkpoint kinase cds1): cds1delta (deletion, microscopy) PMID:11027263
- chp1 (heterochromatin (HP1) family chromodomain protein Chp1): chp1(1-409) (partial_amino_acid_deletion, Not assayed or wild type, reporter gene assay) PMID:15743828; chp1deltaCD(2-79) (partial_amino_acid_deletion, Not assayed or wild type, reporter gene assay) PMID:15743828
- clp1 (Cdc14 family protein phosphatase Clp1): clp1delta (deletion, microscopy) PMID:15525536
- clr6 (class 1 histone deacetylase Clr6): clr6-1 (amino_acid_mutation, Not assayed or wild type, microscopy) PMID:12773392
- cnp1 (centromere-specific histone H3 CENP-A): cnp1-P13A,P15A (amino_acid_mutation, Not assayed or wild type, microscopy) PMID:29194511
- cnp20 (centromere receptor protein cnp20): cnp20-14A (amino_acid_mutation, Not assayed or wild type, Epitope-tagged protein immunolocalization experiment data) PMID:34810257
- cnp3 (centromere protein): cnp3+ (wild_type, Overexpression, microscopy) PMID:28974540
- cut1 (separase): cut1-206 (amino_acid_mutation, Not assayed or wild type, microscopy) PMID:41786187
- cut14 (condensin complex SMC subunit Smc2): cut14-208 (amino_acid_mutation, Not assayed or wild type, microscopy) PMID:25847133
- cut3 (condensin complex SMC subunit Smc4): cut3-477 (amino_acid_mutation, Not assayed or wild type, microscopy) PMID:24945319
- cut9 (anaphase-promoting complex TPR lobe subcomplex subunit Cut9/Apc6): cut9-41 (amino_acid_mutation, Not assayed or wild type, microscopy) PMID:15466421
- dad2 (DASH complex subunit Dad2): dad2delta (deletion, microscopy) PMID:17352737
- dis2 (type 1 serine/threonine-protein phosphatase catalytic subunit Dis2): dis2delta (deletion, microscopy) PMID:21965289
- dpb3 (DNA polymerase epsilon Dpb3): dpb3delta (deletion, microscopy) PMID:29109278
- dpb4 (DNA polymerase epsilon subunit Dpb4): dpb4delta (deletion, microscopy) PMID:29109278
- dre4 (splicing-associated factor Dre4): dre4-54 (partial_amino_acid_deletion, Not assayed or wild type, microscopy) PMID:15466421
- dsk1 (SR protein-specific kinase Dsk1): dsk1delta (deletion, cell growth assay) PMID:32062975
- eng1 (cell septum surface endo-1,3-beta-glucanase Eng1): eng1delta (deletion, microscopy) PMID:27548313
- esc1 (transcription factor Esc1): esc1+ (wild_type, Overexpression, microscopy) PMID:23695302
- eso1 (mitotic cohesin N-acetyltransferase/DNA polymerase eta Eso1 fusion protein): eso1-G799D (amino_acid_mutation, Not assayed or wild type, microscopy) PMID:10779336
- est1 (telomerase regulator Est1): est1delta (deletion, microscopy) PMID:12676088
- fep1 (Fe-sensing transcription factor Fep1): fep1+ (wild_type, Overexpression, microscopy) PMID:23695302
- fin1 (NIMA-like serine/threonine protein kinase Fin1): fin1delta (deletion, microscopy) PMID:9490640
- fzo1 (dynamin-like GTPase fzo1): fzo1delta (deletion, microscopy) PMID:33125111
- hsk1 (Dbf4(Dfp1)-dependent protein kinase Hsk1): hsk1-1312 (amino_acid_mutation, Not assayed or wild type, microscopy) PMID:14508607; hsk1-1312 (amino_acid_mutation, Not assayed or wild type, microscopy) PMID:11027263
- hus5 (small ubiquitin-like modifier-conjugating enzyme Hus5): hus5delta (deletion, microscopy) PMID:7768995
- ibp1 (Cdc25 family phosphatase Ibp1): ibp1delta (deletion, microscopy) PMID:14508607
- klp5 (kinesin-8 family plus-end directed microtubule motor Klp5): klp5delta (deletion, microscopy) PMID:12426374
- klp6 (kinesin-8 family plus-end directed microtubule motor Klp6): klp5N/klp6C (fusion_or_chimera, Not assayed or wild type, microscopy) PMID:18799626; klp6+ (wild_type, Overexpression, cell growth assay) PMID:11967147
- loz1 (zf-C2H2 type transcription factor): loz1+ (wild_type, Overexpression, microscopy) PMID:23695302
- mad2 (mitotic spindle checkpoint protein Mad2): mad2delta (deletion, microscopy) PMID:22660415; mad2delta (deletion, microscopy) PMID:12426374
- mal2 (kinetochore protein mal2): mal2-1 (amino_acid_mutation, Not assayed or wild type, microscopy) PMID:16855021
- mis14 (MIS12/MIND complex Mis14/Nsl1): mis14-271 (amino_acid_mutation, Not assayed or wild type, microscopy) PMID:15369671
- mis15 (kinetochore protein Mis15): mis15-68 (amino_acid_mutation, Not assayed or wild type, microscopy) PMID:15369671
- mis16 (histone H4 chaperone, CENP-A recruiting complex CENP-A chaperone Mis16): mis16-53 (unknown, Not assayed or wild type, microscopy) PMID:15369671
- mis17 (kinetochore protein Mis17): mis17-362 (amino_acid_mutation, Not assayed or wild type, microscopy) PMID:15369671; mis17(1-220) (partial_amino_acid_deletion, Overexpression, microscopy) PMID:21445296
- mis18 (kinetochore protein Mis18): mis18-262 (amino_acid_mutation, Not assayed or wild type, microscopy) PMID:15369671
- mis6 (centromere connector protein mis6): mis6-302 (amino_acid_mutation, Not assayed or wild type, microscopy) PMID:7865880
- mlo2 (ubiquitin protein ligase E3 component mlo2): mlo2+ (wild_type, Overexpression, microscopy) PMID:8972853
- mph1 (dual-specificity protein kinase Mph1): mph1delta (deletion, microscopy) PMID:22660415; mph1-kd (amino_acid_mutation, Not assayed or wild type, microscopy) PMID:22281223
- mug135 (protein mug135): tdk1-1L (amino_acid_insertion, Not assayed or wild type, cell growth assay) PMID:39485795
- ndc80 (protein Ndc80): ndc80delta400-476 (partial_amino_acid_deletion, Not assayed or wild type, microscopy) PMID:21256022; ndc80delta371-476 (partial_amino_acid_deletion, Not assayed or wild type, microscopy) PMID:21256022
- nrm1 (protein nrm1): nrm1delta (deletion, microscopy) PMID:30635289
- nse1 (Smc5-6 complex ubiquitin-protein ligase E3 subunit Nse1): nse1-15 (partial_amino_acid_deletion, Not assayed or wild type, cell growth assay) PMID:21976700
- nse3 (Smc5-6 complex non-SMC MAGE family subunit Nse3): nse3-1 (unknown, Not assayed or wild type, microscopy) PMID:15331764; nse3-R254E (amino_acid_mutation, Not assayed or wild type, microscopy) PMID:26446992
- nsk1 (Clp1-interacting, microtubule plus-end binding Nsk1): nsk1delta (deletion, microscopy) PMID:21965289
- nuf2 (protein Nuf2): nuf2delta (deletion, microscopy) PMID:11685532; nuf2-2 (unknown, Not assayed or wild type, microscopy) PMID:11685532; nuf2-3 (unknown, Not assayed or wild type, microscopy) PMID:11685532; 2 more
- orc4 (origin recognition complex subunit Orc4): orc4delta487-972 (partial_amino_acid_deletion, Overexpression, Flow cytometry data) PMID:10077566
- pab1 (serine/threonine protein phosphatase PP2A regulatory subunit B-55 Pab1): pab1-1 (amino_acid_insertion, Not assayed or wild type, microscopy) PMID:27398807
- pcp1 (gamma tubulin complex linker, pericentrin/kendrin Pcp1): pcp1+ (wild_type, Overexpression, microscopy) PMID:11864908
- pcr1 (DNA-binding transcription factor Pcr1): pcr1+ (wild_type, Overexpression, microscopy) PMID:23695302
- pds5 (sister chromatid cohesion factor Pds5): pds5-1 (disruption, Not assayed or wild type, cell growth assay) PMID:11598020; pds5delta (deletion, cell growth assay) PMID:11861765
- pfd1 (prefoldin subunit 1): pfd1delta (deletion, microscopy) PMID:33137104
- pfd2 (prefoldin subunit 2): pfd2delta (deletion, microscopy) PMID:33137104
- pfd3 (prefoldin subunit Pfd3): pfd3delta (deletion, microscopy) PMID:33137104
- pfd4 (prefoldin subunit 4): pfd4delta (deletion, microscopy) PMID:33137104
- pfd5 (prefoldin subunit 5): pfd5delta (deletion, microscopy) PMID:33137104
- pfd6 (prefoldin subunit 6): pfd6delta (deletion, microscopy) PMID:33137104
- pfs2 (mRNA cleavage and polyadenylation specificity factor complex, WD repeat protein Pfs2): pfs2-3169 (unknown, Not assayed or wild type, microscopy) PMID:15743824; pfs2-11 (unknown, Not assayed or wild type, microscopy) PMID:15743824
- plo1 (Polo kinase Plo1): plo1-L577A (amino_acid_mutation, Not assayed or wild type, microscopy) PMID:12615979
- pot1 (shelterin complex subunit Pot1): pot1delta (deletion, microscopy) PMID:11349150
- ppc1 (phosphopantothenate-cysteine ligase): ppc1-537 (amino_acid_mutation, Not assayed or wild type, microscopy) PMID:23091701; ppc1-88 (amino_acid_mutation, Not assayed or wild type, microscopy) PMID:23091701
- prw1 (histone chaperone, Clr6 and Rpd3L complex subunit Prw1): prw1delta (deletion, microscopy) PMID:12773392
- psf2 (GINS complex subunit Psf2): psf2-209 (amino_acid_mutation, Not assayed or wild type, microscopy) PMID:16199877; psf2-209 (amino_acid_mutation, Not assayed or wild type, microscopy) PMID:15466421
- pst2 (Clr6 histone deacetylase complex subunit Pst2): pst2delta (deletion, microscopy) PMID:12773392
- rad60 (DNA repair protein, SUMO-related Rad60): rad60-4 (unknown, Not assayed or wild type, microscopy) PMID:27398807
- rbm10 (RNA-binding protein): rbm10+ (wild_type, Overexpression, microscopy) PMID:33468217
- res2 (MBF transcription factor complex subunit Res2): res2delta (deletion, microscopy) PMID:30635289
- rna14 (cleavage and polyadenylation specificity factor complex subunit Rna14): rna14-11 (amino_acid_mutation, Not assayed or wild type, microscopy) PMID:26581324
- rqh1 (RecQ type DNA helicase Rqh1): rqh1delta (deletion, microscopy) PMID:11027263
- rsc58 (RSC complex subunit Rsc58): rsc58delta (deletion, microscopy) PMID:18622392
- scm3 (CENP-A histone chaperone Scm3): scm3-4A (amino_acid_mutation, Ectopic, microscopy) PMID:38084929
- sfh1 (RSC complex subunit Sfh1): sfh1-13 (amino_acid_mutation, Not assayed or wild type, cell growth assay) PMID:36200823
- skb15 (p21-activated protein kinase inhibitor Skb15): skb15+ (wild_type, Knockdown, microscopy) PMID:12764130
- skp1 (SCF ubiquitin ligase complex subunit Skp1): skp1-A7 (amino_acid_mutation, Not assayed or wild type, microscopy) PMID:15147872
- sld5 (GINS complex subunit Sld5): sld5delta (deletion, cell growth assay) PMID:16199877
- slx8 (SUMO-targeted ubiquitin-protein ligase E3 Slx8): slx8-29 (unknown, Not assayed or wild type, microscopy) PMID:27398807
- snf21 (RSC-type complex ATPase Snf21): snf21-36 (amino_acid_mutation, Not assayed or wild type, microscopy) PMID:19168987
- spc7 (outer kinetochore KNL network protein, KNL-1 family member, blinkin, Spc7): spc7-C (unknown, Overexpression, microscopy) PMID:15371542; spc7-12TA (amino_acid_mutation, Not assayed or wild type, microscopy) PMID:22660415; spc7-12E (amino_acid_mutation, Not assayed or wild type, microscopy) PMID:22660415; 1 more
- SPOM_SPAC343.20 (uncharacterized protein): SPAC343.20delta (deletion, microscopy) PMID:27548313
- taz1 (telomere length regulator): taz1delta (deletion, microscopy) PMID:25398909
- toe3 (transcription factor): toe3+ (wild_type, Overexpression, microscopy) PMID:23695302
- ulp2 (SUMO deconjugating cysteine peptidase Ulp2): ulp2delta (deletion, microscopy) PMID:27398807
- wee1 (protein kinase Wee1): wee1-50 (amino_acid_mutation, Not assayed or wild type, microscopy) PMID:26869222
- yox1 (MBF complex corepressor Yox1): yox1delta (deletion, microscopy) PMID:30635289
- zas1 (transcription regulator Zas1): zas1-w5 (amino_acid_mutation, Not assayed or wild type, microscopy) PMID:29735745; zas1-a1 (partial_amino_acid_deletion, Not assayed or wild type, microscopy) PMID:29735745; zas1-aj3 (partial_amino_acid_deletion, Not assayed or wild type, microscopy) PMID:29735745

Further genes annotated to more specific terms (223):
mts4, ago1, rpt2, nuc2, dsh1, bqt4, cdc6, orc2, dis1, hip3, mcm4, sad1, swr1, cdt2, csi2, dcr1, ctf1, ccp1, spc34, sim4, ani2, ssb1, pof3, pic1, hip1,
snu4, fta2, ppe1, int6, cdc24, cnd3, mad1, rdp1, drp1, cdc2, brc1, tel2, pmt3, mis12, hrk1, ers1, mrc1, nup40, pim1, crb2, ubc4, pkl1, nda3, hus1, rad3,
top2, orc5, mga2, hcn1, prr1, toe1, rad26, pka1, cut4, ctr4, zfs1, bir1, pch1, swi1, pht1, liz1, cbf12, rfc2, pcn1, ppc89, mbx2, ams2, rad9, cdc10, vps24,
ark1, rad1, rae1, dim1, rfc3, psc3, prp2, gtb1, ubc11, cdt1, SPOM_SPAC9G1.08C, rad31, chk1, cwf15, cam1, ccq1, csm1, sds22, hpz1, dhc1, byr4, hrp1, cdc20, pst1, dbl2,
dam1, ubr1, ump1, cut8, rad17, nse2, chl1, atb2, hrp3, spp1, ctf18, slm9, drc1, mcl1, ptp4, efr3, sgo2, acr1, dad1, swi3, nse5, dhp1, ned1, csi1, rad21,
mep33, hhf1, nbs1, cut2, prp16, nse6, alp21, pob3, cut6, nbl1, mis4, mzt1, pol1, sal3, cdc13, ssb3, sld3, fas2, alp13, rad52, cdc48, cut12, cdc22, plb1, did4,
cut20, rad50, msc1, dma1, rad51, mis19, dbp7, nur1, peg1, dnt1, cid12, wdr70, utp16, swi6, kap113, nup61, rik1, hsp104, cut15, cdc31, smc5, fbh1, nup132, gef1, cka1,
rad24, wip1, cid14, cbf11, spp2, mst1, dis3, cnd2, lem2, cnd1, rpa2, psm3, mde4, ddb1, klp2, cul4, rad4, raf1, raf2, ekc1, cut23, par1, cut7, orc1, dcn1,
top3, alm1, mal3, sos7, fft3, ani1, mis13, cdc18, rpb2, asp1, fta1, mik1, dfp1, msd1, cut11, epe1, kms2, elf1, mhf2, smc6, stc1, sim3, clr4
